deSUMOylase activity
Danio rerio, Gene Ontology annotations

An thiol-dependent isopeptidase activity that cleaves SUMO from a target protein to which it is conjugated.

Identifier: GO:0016929
Synonyms: SUMO-specific isopeptidase activity; SUMO-specific protease activity
Parent terms: is a cysteine-type peptidase activity; is a ubiquitin-like protein peptidase activity
Aspect: molecular function
Evidence codes: IBA biological aspect of ancestor; IDA direct assay

Genes annotated directly (4):
- senp2 (SUMO specific peptidase 2): enables, IBA
- senp3a (SUMO specific peptidase 3a): enables, IBA
- senp5 (SUMO specific peptidase 5): enables, IBA
- uspl1 (ubiquitin specific peptidase like 1): enables, IDA PMID:22878415
